Transcription factor: Ctcf (CCCTC-binding factor)
Organism: Mus musculus
Source: TFLink, small- and large-scale evidence (part 6 of 6)

Targets, continued:
Scimp, Ugt2b5, Cct3, Zfp282, Rassf3, Spaca1, Rabgap1l, Dtwd1, Izumo4, Ifnl2, Sack1h, Lrrc28, Igkv1-135, Dpm3, Zmym1, Irag2, Cdc50b, Dcaf6, Alkal2, Cope, Fbxl6, 1700064H15Rik, Gm10401, Zfp784, Cbr4,
Sulf2, Ptprn2, Spata18, Or4f54, Mbnl2, Dmp1, Dppa2, Mmp2, Top2a, Hesx1, Or5p57, Helb, Muc13, Amz2, Cib3, Rab29, Ticrr, Rhbdl3, Palmd, Zpr1, B3gnt7, Heatr5a, Sval2, Hnrnpa3, Or4c115,
Pyurf, Rbbp5, Ttpa, Dclk3, Pld5, Grhl3, Cabcoco1, Snrnp70, Atp7b, Zfp93, Map7d3, Unc5a, Nup35, Nicol1, Acat1, Or5m11b, Rtl8b, Ap4e1, Stam2, Ap1b1, Fam171b, Ighg2b, Catip, Ivd, Csnk1g1,
Zfp68, Lrg1, Arvcf, Ccn1, Bcas1, Nr6a1, Rnase11, Ssbp1, Galnt3, Or2n1d, Lsm12, Slc35e4, Pxdn, Iqgap1, Tmc3, Prm2, Fdxacb1, Mrgprd, Tfam, Kdm8, Or14j7, Scg5, Vmn1r191, Npas1, Naaladl2,
Pskh1, Mutyh, Phactr3, Pbx2, Scfd2, Polg2, Arpc3, Reck, Cimap1c, Trappc2, Rassf5, Agmo, Mosmo, Dpep1, Cenps, Krtcap3, Smim22, Spata6, Gm57858, Tmem14a, Foxp4, Polr2l, Shroom4, Prss38, Rdx,
Dnaja4, Fkbp2, Col2a1, Kit, Nuak1, C1ql3, Cdh11, Fam168a, Amer2, Ripk4, 4930402K13Rik, S1pr3, Hbb-bs, Pck1, Egflam, Wfdc1, Rrad, Atxn7l3b, Hus1b, Syt5, Prim1, Med13l, Klhl15, Hsbp1l1, Pnp,
Smox, Slc38a5, Fam186a, Foxp1, Naa35, Maf1, Srsf1, Lin7a, Zfp106, Matk, Pbld2, Defb46, Psg29, AA474408, Lrrc20, Psmd8, Jsrp1, Klra5, Ptdss1, Cfap70, Cimap1b, Hmgxb4, Cadm2, Asf1b, Kcnj6,
Bloc1s5, Wdr93, Get1, Gm3248, Ptpn1, Usp25, Slc25a44, Fgf18, Ift70b, Gm20503, Rab31, Dtx4, Fam124b, Fam110a, Tmem18, Mtss2, Folh1, Proser3, Mtnd4l, Tmem214, Nbea, Or8b9, Zg16, Ctxn3, Eprs1,
Rgl3, Lrp11, Gfi1b, Phf21b, Slc35d2, Birc6, Hspbap1, Or6p1, Shisa5, Asz1, Chmp2a, Trdv1, Eif3j2, 1700049E17Rik2, Prss47, Sh2d7, Dimt1, Abl2, Hdhd5, Lrtm3, Ovca2, Sack1g, Ift88, Lamp1, B3gnt5,
Tdrd7, 2310057M21Rik, Or2a57, Gch1, Poll, Zfp9, Dcn, Serpinc1, Tbc1d22b, Rasgrf1, Zfp276, Flrt1, Pkp3, Slc9a7, Cdc42bpg, B4galnt4, Uqcrc2, Dtx3l, Mtmr1, Igkv1-133, Scyl2, Rock1, Slc17a3, Or12e9, Vmn1r1,
Wrap73, Pram1, Ptgr1, Rnf121, Cyp2a4, Or8h9, Xrn2, Ocm, Frs3, Supt20, Rhobtb3, Scgb3a2, Wfdc6b, Ptgdr, Zfp385a, Igkv6-13, Syna, Cd200r3, Lhx8, Ptma, Thap7, Zfp781a, Klf13, Siglec15, Mrpl2,
Rnf138rt1, Spire2, Atp8b5, Cebpd, Tssc4, Ofd1, Fntb, Terb2, Ift172, Apip, Tnfaip3, Swi5, Sil1, Snurf, Or10am5, Ing1, Vax1, Rps6ka6, Chia1, Psmd12, Fbxl9, Rcan1, Or6c214, Chic1, Drc11,
Ciao3, Thap3, Rhog, Hebp1, Exoc3, Cpsf3, Gtf2h2, Rab17, Tbk1, Glp2r, Mthfr, Ndufaf4, Taf11, Egln3, Rnf2, Rbm47, Gbp8, Caly, Gpc2, Sufu, Srm, Ccng2, Saysd1, Hey2, Foxj3,
Rps8, Or12d14-ps1, Tbx15, Ccs, Maco1, Exosc3, A730018C14Rik, Grik5, Or5b95, Nipa1, D330020A13Rik, Pex10, Saa4, Slit1, Traj29, Spata33, Ssh1, 1700001J03Rik, Dnase2b, Fndc10, Pfdn2, Ark2n, Ssbp3, Drd2, Cd52,
1810062G17Rik, Or3a1b, Lmcd1, Soat1, Rheb, Cbfb, Ube2f, Rab14, Casp7, Gnpat, Dmc1, Itgav, Tnfsfm13, Dlx4, Cdc26, Aars1, Tas2r109, Sgf29, Ptpre, Traf3, Arhgef25, Ctnnd1, Slc7a8, Calhm5, Actbl2,
Prkab1, Stc2, Vps50, Pip5k1c, 2810408A11Rik, Izumo1, Mill2, Mapkapk3, Pik3r3, Ppp1r3f, Maml3, Prss21, Tshz2, Aunip, Ubxn2a, Lrrc42, Trim40, Olfr64, Icosl, Fam120b, Crtc1, Grk6, Tnk2, Six5, Lars2,
Nnt, Slc17a7, Sel1l3, Agxt2, Stab1, Gltd3, Cypt4, Adrb3, Ptk2, Sult1c2, Klhl9, Pcgf5, Rab5c, Zfp646, Rgs19, Zc3h3, Hhex, Immp1l, Smad5, Treml4, Igfn1, Tab1, Fbxl14, Rdh10, Vmn2r18,
Ebf4, Htr1f, Mlx, Chchd3, 1700020L13Rik, Npat, Rarres2, Leprot, Or5b120, Trav12-3, Slc26a9, Ighv2-6, Hgsnat, Lin28a, Gm11992, Glb1l2, Dmac1, Trim17, Iftap, Mtpap, Slc13a1, Rnf141, Pip4p2, Tdo2, Apol7e,
Cd151, Sis, Cdc34b, Rsl1, Masp1, Krt27, Map3k9, Clec11a, Mtln, Dlgap5, Zhx3, Mpped2, Nelfe, Pip5k1a, Cyp4f40, Cybrd1, H2bc27, Ptf1a, Acer1, Kif18a, Acy1, Arf6, Pamr1, Prss27, Strn,
Dnal1, Gm21836, H2ac20, Mrps22, Csnk2a1, Stac, Hic2, Or4a15, Lman2l, Calb2, Ppfia3, Mboat7, Slc14a2, Pira13, Dnajb4, Kmo, Grin3b, Grid1, Arhgef40, Gpn2, Josd1, Or4a27, Sec23a, Zdhhc16, Ddx43,
Akap1, Prrc1, Slc6a13, S1pr1, Slc1a2, Or2o1, Wdfy4, Pcsk2, Syt2, Psma5, Mrpl22, Tada1, Plekha5, Apba1, Pth, Prpsap2, Cenatac, Caprin1, Klrh1, Golph3l, Lancl2, Sf1, Prnp, Cdca7l, Padi2,
Cd63, Gdf2, Uqcc2, Nudt2, Cylc2, Sbpl, Dpp9, Dhrs4, Lrrc37, Ddx52, Skp1, Gm43518, Hap1, Emd, Nsd3, Fcf1, Lins1, Exoc3l, Txn1, Or6d13, Taf1c, Gm15517, Ehf, Mrpl23, Gm4884,
Snn, Ipo13, Snrnp200, Rnase6, Kpna6, Vps33a, Trak1, Sell, Or52p1, Skil, Zfp287, Cimap1d, Gstt2, Perp, Igfbpl1, Stard3, Smarca5, Ocrl, Chst7, Snhg11, Grin2c, Foxn2, Ldb2, Polr1d, Col27a1,
Pla2g5, Golt1a, Rabl2, Adgrl2, Hbp1, Zkscan16, Rab7, Mrps16, Mif, Bag3, Tmem38b, Picalm, Krr1, Mzf1, Mad1l1, Rpusd1, Minar2, Rwdd2a, Trav10n, Trim41, Rnft2, Gm15217, Zdhhc15, Tbc1d8b, Gm14325,
Pikfyve, Golt1b, Adm2, Eef1a1, Birc3, Hsd3b3, Ighv1-9, Gm2897, Map1lc3a, Nkain4, Cldn18, Glud1, Bmp8b, Fas, Nemp2, Lsp1, Map6, Src, Dmrtb1, Emc10, Ttc33, Denr, Sptb, Eif2s3y, Slc20a2,
Ppp3cc, Nlrp4f, Slc6a15, Aplp2, Cyp2b9, Qars1, Pabir2, Fndc3a, Adh5, Trappc2l, Ppp1r21, Mc1r, Serpinb2, Inpp5e, Gnai2, Faxc, Spry1, Pja2, Spred2, M1ap, Abhd16b, Rrbp1, Xrcc6, Syce3, Ren1,
Atxn2l, Ncbp1, Zfp467, Bmf, Dnaaf3, Opcml, Fcgbp, Lag3, Ermp1, Chmp4c, Sema3e, Stx12, Ino80e, Mgarp, Sycp3, Or2ak6, A830005F24Rik, Slc16a4, Trim12a, Prelid3a, Klk6, Cgas, Mslnl, Efemp1, Gsdmc,
Cstl1, Ncoa1, Galp, Foxa1, Bcdin3d, Cep83, Ppp1r12c, Gyg1, 4930503L19Rik, Ilkap, Fxyd3, Crlf1, Tac1, Casq1, Crocc, Mafg, Ktn1, Tgfbrap1, Icam2, Wdr62, Rora, Elf4, Esd, Arhgap45, Hddc3,
Slc25a19, Dcstamp, Cbln4, F9, Abi3bp, Stxbp3, Acbd7, Cxcl11, Tbata, Nfib, Phpt1, Prmt7, Rab8b, Elmo1, Cdrt4, Gga2, Phykpl, Gm17720, Fancd2, Wnt4, Pnliprp2, Capn11, Eps8l3, Zrsr2-ps1, Or8b47,
Atf7ip2, Phf11b, Ube2t, Rp1l1, Abcb6, Fcsk, Ccnyl1, R3hdm4, Plcb4, Tbcd, Fbxo41, Mrpl11, Fbxo21, Kmt5b, Cfb, Gpr139, Ces2g, 4930522L14Rik, Slc25a32, Ankar, Sec22c, Zfp808, Lgalsl, Ctcf, Krtap10-34,
Ptpn14, Dnai7, Mixl1, Epgn, A3galt2, Cxcl12, Chka, Asb6, Ccdc78, Ppp3r1, Adck1, Igkv3-3, Bmpr2, Vmn2r52, Glrb, Pop4, Ankrd50, Cd72, Afap1l1, Pde3b, Drosha, Or5b121, Evi2b, Rab39b, Rlf,
Igkv7-33, Zdhhc9, Clpx, Senp1, Xpnpep3, Gm5113, Or5aq6, Nxph1, Meltf, Vmn1r87, Tex21, Ocel1, Anks4b, Ildr1, Megf11, Mlip, Uprt, Kcnip3, Sec62, Kat8, Vgll4, Decr2, Shprh, Mrm1, Adgrf4,
Pank1, Sos2, Vezf1, Ffar1, Spmap2l, Adgra1, Gm10845, Tpd52, Kcnk3, Eif3a, Ube2q1, Mpg, Pcnx1, Elavl4, Gm5082, Tlk2, Slc30a5, Abhd2, Elmo3, Trim34b, Cox8b, Dnaja1, Tcof1, Epor, Frmpd3,
Tab2, Ppig, Tnp1, Zfp105, Wscd1, Iigp1, Phex, Armc5, Fam120a, Gpr27, Usp24, Siglecg, Or6c202, Gpd1l, Bdkrb2, Adamts17, Pak5, Emcn, Rhag, Igkv2-137, Nxph4, Ms4a1, Mgl2, Nexmif, Atp8b3,
Elob, Ocstamp, Tnfrsf1b, Or4f14, D830039M14Rik, Cd248, Or51h1, Hspd1, Supv3l1, Cdc14b, Col4a6, Plppr4, Pld4, Scgb3a1, Or5b21, Gm21719, Trim23, Gm38392, Fchsd1, Brms1, Becn1, Exd2, Ms4a20, Tanc1, Tcf20,
Bbof1, Naa11, Gmppa, Rnmt, Lamtor2, Slc7a5, Prpf40a, Nlrp12, Cntrob, Tmem245, Ctxn2, Rpl36, Gja6, Usp6nl, Gnpda2, Ccnc, Ace3, Fgf13, Higd2a, Kcne4, Unc119, Col4a5, Itgb7, Ager, Hmgcs2,
Rtkn, Serpina1e, Arl1, Tnrc18, Dpp6, Trdj1, Ndufc2, Fbxo39, Trmt10c, Btbd3, Kcna5, Syce1, Mrrf, Htr5a, Ppp1r16a, Traj34, Pate1, Wrap53, Grin1, Shisa8, Rhot1, Ccnf, Prdm1, Rassf10, Or52b2,
Zc3h12c, Or4c31, Whr1, Cstdc2, Endou, Tcte2, Entpd3, Luc7l2, Lrrc24, Mettl25b, Mtx1, Vmn2r83, Trank1, Stk17b, Scamp3, Ndufa10, Ar, H2ac23, Eif3k, Cct4, Sgpl1, Lox, Trav6d-4, Gde1, Zscan25,
Zfp641, Sp140l2, Slc20a1, Slc35h1, Nol8, Gm3727, Ccm2l, Spata31d1c, Zfp677, Galc, Bcat1, Art5, Krabd3, Ndst2, Macf1, Atic, Arl9, Gm10684, Ptgdr2, Traj9, Fam135b, Myl12a, Rin2, H2-T23, Gpkow,
Bpifa3, Gpr151, Npm3, Natd1, Fkbp8, Snrpn, Trim30a, Myh10, Lin37, Ubqln5, Rtn4ip1, Zfp687, Tas2r137, Ogfrl1, Igkv8-18, Nmur1, Ctu2, Atp6v0d1, Rflnb, Donson, Syt14, Speer4e2, Cfap251, Fads6, Cabs1,
A430033K04Rik, Ndufb8, Kansl3, Sorcs1, Cryga, F11r, Zbtb8b, Khdrbs3, Or12d2, Lyrm7, Ro60, Nptxr, Tlnrd1, Clca1, Fam184a, Rint1, Baz2a, Spock2, Defb22, Snx22, Krtap12-1, Vps53, Fgd6, Ces2c, 2700049A03Rik,
Pcyt1a, Ighv5-16, Nudt7, Marcks, Cyp4a10, Rbm43, BC024139, Kif20b, Ttc27, Wnt10b, Mettl23, Rimklb, Tial1, Ttll5, Ccr9, Rep15, Or4f4b, Gm17087, Larp4b, Gja8, Cpne4, Camta2, Avpr1a, Hspa5, Cd2bp2,
Gm14412, Tmem44, Prxl2c, Pcdh7, Lcn11, Kbtbd11, Coq9, 1810024B03Rik, Asap1, Antkmt, Hrc, Otx1, Ppp2r2b, P3h4, Chat, Tspan32, Cacng5, Scn4a, Commd10, Dpf3, Gimd1, Zfp53, Bhlha15, Or5b105, Kxd1,
Tbc1d17, Fign, Pabpn1, Katnal2, Itm2b, Gimap1, Gtsf1l, Slc4a1ap, Sec61a2, Oxct2b, Dars1, Or13c7c, Prepl, Esrra, Tnfrsf22, Wdr31, Cldn11, Aamp, Lrfn4, Ago4, Nudt9, Zbtb22, Fancm, Asnsd1, Slc9a3,
Thbs4, Slc25a38, Aurkaip1, Smad1, Ciz1, Mre11a, Cdk2ap1, Sde2, Ngf, Sacs, Tmem140, Mcpt4, Acss2, Tnpo1, Bahd1, Or8u9, Or13a22, Rimbp3, Ankfy1, Pdcd11, Utp20, Htr1a, Mtr, Eya1, Paip2b,
Olig1, Cdkn3, Gm10295, Gpat3, Cadm4, Cavin2, Slc25a46, Dock9, Gm20518, Sp100, Aldh8a1, Or9i14, Noazfp, Lmtk3, Atp6ap1, Hmgn2, Mblac2, Gba1, Wbp4, Spryd7, Atp8b4, Uts2, Lrwd1, Gria2, Mxi1,
Grip1, Aimp2, Rec8, Plcg2, Mrpl35, Rfx6, Lars1, Baalc, Rgs7, Adam23, Or6c3b, Gata3, Cryba4, Apln, Il18bp, Ccdc196, Mrgpra4, Tmc6, Pag1, Pcdhb4, Dcun1d4, Lalba, Erich5, Atp23, Anapc15,
Pck2, Nicn1, Dhx15, Aass, 4930408O17Rik, Hycc1, Rit2, Ecscr, Foxl2, Cd7, Klhl3, Mroh7, Or10ag58, Krtap6-2, Fam124a, Fam110b, Slc37a2, Zfp719, Cenpe, Rdh16f2, Itpa, Cd79b, Micos10, Dhrs9, Tmem39a,
Plxnc1, L3mbtl2, Pmvk, Ccdc87, Samd8, Prelid1, Aldh1a1, Oasl2, Xpnpep1, Mybl2, Igkv12-46, Snai1, Clec9a, Numa1, Col11a2, Adhfe1, Ilrun, Gc, Hmgcll1, Tada2a, Ccdc39, Fabp7, Ociad2, Tmem135, Gpc6,
Phf19, Amer1, Lpcat1, Pin1rt1, Zswim4, Srpra, Spocd1, Kctd3, Ap5b1, Tssk5, 4930469K13Rik, Kcnk10, Zfp623, Itch, Dnajc17, Btbd17, Epb41l4b, Gcgr, Lpin2, Pklr, Zranb3, Mbip, Chd1, Ythdc1, Mybpc1,
Scaf11, Nipbl, Traf4, Mmp15, H2bl1, Pdrg1, Relch, Nrtn, Ppp2r5e, Haus2, Lad1, Shisa7, Iqcc, Emp1, Ppie, Traf6, Mks1, Eva1c, Mllt10, Ranbp6, Pus10, Eipr1, Adamts2, Fxyd4, Hnrnpab,
Taar5, Gipc2, Fyb1, Pde4b, Rgs20, Psma2, Trmt2b, Actr3b, Spty2d1, Ston2, Pcdhb5, Ptk6, Bnipl, Zmiz2, Wasf3, Pias1, Pheta2, Myoz3, Abhd14b, Qtgal, Lrtm1, Ncoa2, Zc3h13, S100a10, Fam240a,
Uggt1, Bpgm, Dctn2, Hspb2, Spata17, Tapbpl, Chst11, Tuba1c, Cd200r4, Elovl2, Cfap54, Trmt2a, Vps35l, Vps26b, Mbd3l2, Eif4e, Zfp763, Vax2, Mrps35, Engase, Sh3tc1, Coa3, Frmd8, Gm5475, Angpt2,
Mctp1, Tpgs2, Spint2, Usp9x, Mims1, Qser1, Crip2, Agtr1b, Slc22a1, Fhl3, Gaa, Mapk8ip3, Zfp41, Or13c9, Nup188, Mcph1, Lpp, Dock11, Slc16a3, Nudt18, Prrt3, Ptprz1, Zfp768, Sgsm2, Bcas3,
Ddhd1, Dap3, Idh3g, Wdr45, Il17rd, 4930444P10Rik, Myf5, Prr16, Or5b107, Krt33b, Fndc4, Rgs11, Snrk, Prr33, Sdcbp, Vmn1r23, Gm28539, Gm37388, Mnmip1, Grap, Sec14l1, Cdk5r1, Ttc22, Zfp454, Kcng3,
Dixdc1, Tigit, Polrmt, Socs6, Exo1, Msantd4, 1700025B11Rik, Tmem35b, Stx3, Macrod1, Itgb1bp1, Pign, Txndc12, Plekha6, Lsm11, Tnfaip1, Gm14190, Porcn, Melk, N4bp3, Cabyr, Spata31f1a, Insyn2b, Aplp1, Lingo4,
Lcn8, Rpa1, Tagln, Gdf15, Nr0b1, Srf, Sec61bl, Plekhb1, Cldn23, Lonrf2, Nckap5l, P2ry6, Fli1, Phf23, Sh3bgrl, Rdh5, Pwwp2b, Zfp938, Card6, Ppp1r42, Lpar4, Chrne, 3110070M22Rik, Whrn, Srp72,
Hsd11b1, Crcp, Kat6a, Rnf24, St6gal2, Me3, Hars1, Zdbf2, Ankrd11, Cdh22, Cnst, Fat1, B4galt6, Prkcd, Mapkap1, Zkscan6, Kdm4a, Rasgrp3, Acot2, Morc2b, Coa4, Dhx35, Zfp664, Osbp, Mapk3,
Castor2, Fgl1, Cblif, Sap30bp, Cnr1, Echs1, Mrpl58, Pou4f1, Gm1110, Ctdsp2, Nadk, Rims1, Tcam1, Nap1l5, Il1rl1, Ralgapa1, Vmn1r71, Or7a39, Bmx, Dnmt1, Mdn1, Rbm38, Capn6, Cnot8, Hddc2,
Ppp2r1b, Ftl1, Mthfsl, Pianp, Cldn10, Slc22a21, Adgb, 1700006A11Rik, H1f3, Lrig1, Lif, Cnot6, Timm9, Hmgn1, Fam149b, Prokr2, Lpcat4, Gm5468, Entpd7, Rpl32, Mill1, Ppp3ca, St6galnac4, Fanca, Kynu,
Acads, Irs4, Rnls, Bcor, Tlr9, Cmtm2b, Arhgap33, Klk8, Ankrd7, Tgm6, Arih1, Psmd10, Lgr6, Tmem144, Kif20a, Hcn4, Ankrd60, Rrn3, Pdcd2l, Ovol1, Krtap4-16, Gtpbp6, Trav9-4, Arhgap6, Slc17a1,
Nccrp1, Mrpl15, Nsl1, Eef1g, Myo1a, Tmem229a, Fmo5, Rnase4, Rnf103, Oas1b, Dhdds, Dmwd, Zcchc12, Tbc1d5, Catsperd, Tbce, Atp5po, Epha1, Agap3, Ino80b, Ces2e, Cmpk1, Cetn4, Clec12a, Polr3e,
Bicra, Pim2, Pld3, Hoxa10, Mob3b, Grb14, H2-T10, Vmn1r233, 8030441M13Rik, Map2k3, Nlk, Saxo4, Ttn, Ighv1-81, Gm6871, Syt3, Plpp3, Plekhg1, Tcf15, Cacng4, Zfp119a, Igkj1, Ftsj1, Cdkl1, Fkbpl,
Nek3, Smim7, Map7, Cxxc5, Rab2a, Rabggta, Mrgpra2b, Igsf6, Tiam2, Metap2, Fibin, Gdf10, Macrod2, Pdc, Naca, Trip13, Cxcl14, Col17a1, Cpb2, Dmap1, Or4p22, Snx9, Sptan1, Nr2c1, Mchr1,
Elmod3, Arhgap39, Zswim2, Cd207, Ddt, Cdhr4, Pigu, Gsto1, Rpl12, Slc48a1, Ccdc63, Grm8, Wdr7, Celf6, Abca17, Gria3, Gtpbp8, Aldh1b1, Cdh24, Hcn3, Gm17067, Ntng1, Ubap1, Myl1, Prdx6,
Vmn1r32, Iws1, Wnt6, 9930022D16Rik, Fam98a, Elobl, Tspan33, Chd3, Igfbp2, Bri3, Rpl22l1, Ssbp2, Cdk9, Cd4, Capza1, Cfap298, Proser2, Gtpbp3, Mal, Clmp, Apoa2, Pmm1, Jagn1, Msh2, Myocos,
Chmp2b, Ccl5, Slc2a2, Rpl14, Tgm2, Sp1, Ppp1r1a, Prdm8, Gjb1, Mtg2, Wdr95, Spata3, Ttc39c, Krt79, Dhps, Or10ah1-ps1, Dmd, Zfp526, Nabp2, Nkg7, Papln, Mt-Cyb, Bicral, 1700034E13Rik, Or4b1b,
Ppp2r3d, Trpm3, Scfd1, Usp27x, Atp9b, Sart3, Slc24a4, Mrpl12, Rxfp3, Glt8d1, Ms4a4b, Agl, Sord, Tssk6, Or51ah3, Rps6ka3, Gm11175, Stard5, Eif4a3l1, Ssc5d, Lipc, Catsperg2, B9d1, Enkd1, Entpd8,
Tmem161a, Gcnt7, Sugct, Ift25, Cyp2a5, Timm8a1, Ca13, Abcc12, Nat8f3, Atmin, Or12k8, 1700009N14Rik, Srsf5, Scube2, Cd28, Mycl, Sprr2h, Btg4, Tuba1b, Prorp, Cers1, Ripor1, Slc5a3, Lamtor5, Spdye4c,
Psmd7, Ucn, Homez, Fstl1, Lrp3, Ucp3, Pf4, Prkaa1, Tmf1, 4930407I10Rik, Vmn1r42, Or51l14, Slc39a7, Zfp616, Spata31d1b, Ano8, Cacnb3, Krt76, Ano2, Slc16a9, Map10, Kptn, Tmem164, Oas1f, Trav6-7-dv9,
Ighv1-49, Nhsl2, Gps1, Tnfrsf9, Srgap1, Lypd6b, Prkra, Pm20d2, Fsip2, Zc3h15, Pias2, Or8d4, Nphp4, Cldn16, Ostf1, Fut7, Grwd1, Gsg1, Higd1c, Cfap46, Wwp2, Syndig1l, Btc, St8sia6, R3hdm2,
Pum2, D030025P21Rik, Ndst3, Olfml2b, Atp5mk, Lcn4, Cops2, Adra1b, Col20a1, Alyref, Pla2g10, Gm11627, Nrl, Gm5447, Tspyl4, Slc33a1, Ldlrad3, Sez6, Slc36a1, Ran, Apela, Txnrd3, Sfpq, Krt10, Abcb5,
Igkv5-39, Thoc6, Npy4r, Zfp696, Secisbp2, Il17rb, Pcdha4b, Tle6, Oprm1, Dhrs1, Nectin3, Fmod, Fabp12, Elovl3, Nudt16, Pnma3, Mrpl43, Clint1, Zc3h12a, Rtbdn, Nptx1, Malt1, Gnb3, Bcl2l13, Zfp622,
Ankrd26, Gm42543, Cdc25c, Col4a3, Tmem215, Oca2, Kbtbd7, Card11, Nmral1, Ust, Carinh, Gins4, Trim26, Or2a51, Ccng1, Ppp4c, Chd2, Ubap2l, Camk2g, Xpo4, Plekhh2, Gm14443, Cst7, Rbm12b1, Slc25a34,
Klhl5, Mthfsd, Gm1043, Slc22a30, Zfp101, S100a9, Mfsd2a, Herpud2, Faap100, Serpind1, Dmgdh, Bmi1, Hgf, Mtnap1, F5, Atp5f1a, H2bc18, Fabp5, Eef1e1, Zfp850, Tlr6, Smim29, Rps23rg1, Or12k7, Reps2,
1500011B03Rik, Glrp1, Ms4a6b, Gin1, Rttn, Gmcl1, Iho1, Nhlrc1, 5930422O12Rik, Dgcr6, Neto1, Ddx46, 4930470P17Rik, Cyp2c70, Ccdc85b, Rhbdl1, Nfu1, Ttll10, Chrm4, Stk38, Sumo1, Slc44a3, Emp3, Il27, Oip5,
Hmgb1, Ptov1, Omt2b, Atp8b1, Hdac11, Scg2, Zfp334, Hs1bp3, Pcm1, Emx2, Ube2g1, Tusc1, Cldn2, Mpo, Pla2g4b, Zfp983, Fcer2a, Or12k5, Or7g29, Blvrb, Map3k8, Smim10l2a, Dstyk, Gltpd2, Gsk3b,
Zfp27, Dgkh, Tet1, Abcd2, Fbxl16, Zfp444, Zcchc3, Cln8, U90926, Zfp568, Itsn2, Fbf1, Tpra1, Arl3, Tmem117, Rnase2b, Nts, Ndufv2, Mtcl3, Pdzph1, Poglut1, Lrrc27, Kdm4b, P4ha3, Wnt1,
Arfip1, Slfn3, Zfp7, Ganab, Adamts13, Ipo9, Prl3c1, Sema5b, Myo3b, Cebpz, Rnf8, Ahcy, Tnfsf13b, Aldoa, Gnl1, Gas2l1, Septin8, Farsa, Gm17304, Oxct2a, Zfp729a, Sirt5, Uqcc3, Asprv1, Nr2c2ap,
Kcnn3, Ndufaf2, Pknox1, Gm43302, Pold2, Rnf34, Gnpda1, Pla2g2a, Gm43738, Galnt18, Dhx9, Rpl6, Rexo2, Tph1, Ttc13, Tmem179, Chchd10, Cimap1a, Awat2, Unc13a, Mgmt, Cftr, Ubxn6, Hs3st3b1, Gm5627,
Ambp, Larp7, Atp6v1g2, Tatdn2, Slc19a2, Pwp1, Fbxo43, Slc16a8, Prr14l, Atp1a4, Ctdspl, Lin28b, 3110082J24Rik, Hpgd, Vstm4, Agbl1, Nrn1, Galnt7, Cnep1r1, Morn5, Cetn2, Wdr74, Trp53i11, Kcnk12, Senp6,
Kiaa0895, Nlrx1, Aldh16a1, Igdcc4, Nsmce2, Cblc, Copa, Zfp644, Mysm1, Tradd, Comp, Osbpl11, Mtch2, Rnasek, Mras, Dlgap3, Me1, Lta, Plaat1, Tmem143, Lrrn4, Trav7-6, Zfp493, Mettl15, Slco2b1,
Igkv11-125, Tcea2, Frmpd1, Kif11, B3galt1, Dpy19l3, Acot4, Adra1d, Cdc5l, Akap12, Mark3, Bpifa6, Ropn1l, Eif4h, Cdyl, Cdh2, Ch25h, Fbn1, Trim50, Atxn7l1, Scrt2, Or7e166, Cyp4v3, Gfm1, 1700122O11Rik,
Zfp46, Mrps33, Pdxk, Tulp1, Trbc2, Bpi, Uba6, Rptor, Or10ak9, Oas1d, Ap3s1, Gpr82, Wars2, Gm5134, Npff, Cytip, Ttbk2, Fchsd2, Tmx2, Pdcd1lg2, Pbx1, Nap1l4, Kif5b, Lgals1, Eps15l1,
Gm10118, Txndc16, Cops7b, Trim24, Penk, Plxdc2, Galnt9, Gabpa, Utrn, Bad, Tub, Trafd1, Tmem167, St6galnac6, Cc2d1b, Gpc5, Aadat, Smim17, Zfp1005, Rab32, Bcar1, Wdr53, Resp18, Fst, Otud1,
Adar, Vmn1r199, Pdcl3, Wdhd1, Gpr142, Psmb1, Polr2a, Pdcl, Bcl2l10, Slc35b2, Krt84, Nubp2, Foxl3, Mcoln1, Frem2, Ankrd44, Gopc, Med30, Lin7b, Sack1d, Oscp1, Psmd4, Sin3b, Zfp423, Kcns1,
Sumo3, Fam117b, Or5w1, Ighv5-2, Krt83, Mnx1, Slc6a4, Gm1330, Mapk12, Pif1, Fam32a, Vcl, Bcl7c, Lypd3, Rpl9, Ptprf, Cep44, Cenpu, Vmn1r35, Tac4, Fam25a, Megf9, Heatr1, Rbm39, H2ax,
Cdca5, Pzp2, D1Pas1, Anp32b, Actg1, Ccdc28b, Pdlim1, Acsbg3, Arhgap20, Zfp703, Cfc1, Mtnd1, Nt5el, Ndufa13, Cxcr3, Golgb1, Kars1, Tex55, Rgs12, Misp3, Fbxw5, Cdkl5, Prkd1, Nek5, Tbc1d14,
Arhgef17, Aagab, Or1e33, Gm3252, Eno2, Nkap, Bax, Ttl, Or4a81, Zfp560, Trp53rkb, Scn3b, Coro2a, Gpr157, Rcc2, Cfap74, Mad2l2, Naa40, Pdia4, Gtf2f1, Uxs1, Asphd2, Prokr1, Dr1, Tldc2,
Cdc6, Tmem239, Nuf2, Mkrn3, Pih1d2, Sirt4, Cd59a, Cd3d, Cep295nl, Traj47, Vps25, Bmper, Thumpd2, Bub1, Riox2, Olfm2, Alg11, Oxnad1, Gm9903, St6galnac5, Ccdc8, Lipk, Misfa, Lrrk1, Sostdc1,
C1qtnf4, Pemt, Ropn1, Ankrd61, Ywhaz, Stxbp1, D130043K22Rik, Robo2, Ceacam13, Pon3, Flad1, Mcu, Agt, Elapor1, Or52l1, Drp2, Cacul1, Fbxw9, Csrnp3, Etv4, Sv2b, Rad54l2, Or13a25, Nup50, Aldh4a1,
Fh1, Xylt1, Slc7a7, Il2ra, Hfe, Nr1h2, Zar1l, Dcp1a, Dntt, Haspin, Hspb1, Aif1l, Fem1al, Zbtb47, Magee1, Nkx6-3, Drd1, Stat3, Zscan10, Meioc, Crx, Cipc, Fxr2, Gm11172, Cip2a,
Rida, Krt12, Lrguk, Zfp706, Appl2, Arhgef28, P2rx5, Scarb1, Gpld1, Sar1a, Sppl2b, Tor2a, Atp5pf, D630044L22Rik, Hs6st1, Or6c69b, Asxl3, Slc6a1, Phf10, 1700013G24Rik, Gnb5, Nfkbib, Dcaf12l1, Srsf10, Slc2a13,
Slc9a2, Gnptab, Gal3st3, Wfdc13, Rprml, Thoc7, Oard1, Lrrc18, Ftdc1, Poc5, Hspa4, Dkk2, Trap1, Cdkn2c, Sh3d19, Tpk1, Apoc3, Ntaq1, Fat3, Chi3l1, H2-DMa, Zfp787, Cntnap5b, Plin2, Krtap13-1,
Rnf114, Ano5, Tsc22d4, Lrch2, Gm10778, Tnni3k, Sptssb, Mospd3, Papolb, Ubr2, Srpx2, Gm20390, Dnd1, Vmn1r167, Nol10, Klf11, Ncdn, Fgd2, Pradc1, Peg12, Snapc3, Arih2, Pcbp3, Fzr1, Mcm4,
Dsc2, Noc4l, Nedd1, Vrk3, Kdm6b, Eef1akmt2, Csmd1, Ccnh, Ptbp1, Fuz, Hirip3, Ccdc177, Emc7, Dram2, Or8c20, Rps6, Tatdn1, Crybb2, Adss1, Dlgap1, Esr2, Dcph1, Azi2, Pcare, Prrt2,
Serpina3k, Gjd2, Wdr43, Gm10837, Celsr2, Ckb, Timm50, Kank1, Per2, Slc25a27, Tapt1, Or8g18, Ism1, Cntnap5a, Tlr1, C1qtnf1, Egfl6, Tsks, Galnt17, Alyreffm1, Fam20b, H2-M10.1, H2-Eb1, Pla2g12b, Gins2,
Frzb, Rhoj, Akr1c18, Galnt11, St3gal3, Or6z6, Pla2r1, Hormad2, Or5p4, Hemk1, Gcat, Stx16, Ptprc, Ccn5, Tkt, Rap2c, Cstf2, Fut4, Serpina1f, Cyp4a31, Kansl1l, Gnpnat1, Odad1, Derpc, Cd40,
Cyrib, Spag11, Tas2r4, Pcdhga12, Gpr149, Ctsb, Fer1l5, Or2z2, Ube2a, Rdh7, Nr2f6, Lrrn3, Ebf1, Hars2, Ndrg3, Pcdhb22, Stard6, Taf5, Gm10509, Mknk1, Cd55b, Il10ra, Tln2, Zscan18, Or10h28,
Gldn, Ccdc187, Celf1, Men1, Nme5, Or10h1b, Sv2a, Dgcr2, Zcchc13, Fos, Zfp947, Rps26, Klhl1, Hpx, Med17, Lsm7, Tuba4a, Zyg11a, Ube3b, Vpreb1a, Il31, Arhgdig, Sptbn1, Zfp335, Krcc1,
Hhat, Tmsb15b1, Zfp54, Mapk8ip1, Npc1l1, Csrnp1, Rpgrip1l, Tmem37, BC106179, Chrnb2, Psmc1, Qtrt1, Slc5a6, Dlk1, Phc3, Il1rap, Or10ab4, Cbfa2t3, Chek1, Gls2, Snx31, Il24, Lmbrd2, Mapk8, Foxk2,
Gapdhs, Ccdc117, Or52s6, B4galt3, Nrsn2, Or2ah1, Akirin2, Prima1, Slfn4, Timm44, Vmn1r210, Rftn2, Naa60, Cfap184, Or2j6, 2310033P09Rik, Slitrk4, Epha3, Cracdl, Armc7, Slc18a2, Clec4a3, Lpar1, Gsta2, Paqr4,
Coch, Trim72, 1700001K19Rik, Vsir, Ccl28, AU015836, Oas1h, Fbxw17, Garem1, Khk, Cacna2d4, Stx17, Csrp2, Lamb3, Ttll7, Acsm1, Fcgr2b, Cercam, Gpr35, Tcf7l2, Plekhg6, Pgrmc2, Gdf5, Raet1e, Cfap97d2,
Or52a20, Layn, Slc12a2, Pom121l12, Calb1, Zfp799, Ss18, Ehd2, Rnf215, Rufy3, Gabbr1, Lipn, Mxd3, Mid1, Ints5, Zfp429, Bpnt2, Slc75a1, Sarm1, Grm1, S100a5, Foxb1, Birc5, Rps19, Il31ra,
Abi3, Nmi, Nasp, Tmem263, Isg20l2, Rock2, Myh8, Ptk7, Slc4a8, Pole, Cdc42bpa, Cenpq, Spink11, Sec31a, Hsdl2, Trim54, Ighv8-6, Plk5, Nupr1, Tut1, P2ry14, Gm6793, Pole2, Mrm2, Lactb2,
Npy1r, Tceal5, Pcdhga3, Tspan17, Igkv1-131, Akr1c12, Tiparp, Ring1, Lmo4, Nup42, Znrf2, Pkn1, Smim11, Pin4, Zdhhc12, Lrrtm2, Spmip8, Ubr5, Tgfbr3, Eif4g1, Tnfrsf10b, Elp4, Acot8, Gm20403, Bbs1,
Hsf1, Slc18a1, Camk1d, Hk1, Scarb2, Tubgcp5, Cstb, Hapln2, Pak6, Ca4, Tspo, Morc3, Mlh1, Rmc1, Cass4, Neil2, Ids, Rpl18a, Ube2n, Eif6, Oxa1l, Bin3, Hdhd3, Plcd3, Aldh3b2,
Uspl1, Rcn3, Plod2, Efhb, Ly6g6g, Ubr3, Ly6e, Kctd1, Alg9, Prkar1b, Dab2ip, Dmrtc1a, Or4f59, Lcn10, Stau2, Etv6, Sec16a, Suv39h1, Septin12, Zfp532, Erbb2, Rsl1d1, Ribc1, Brk1, Gab2,
Gm26897, Pcdhga6, Ttc23l, Actl6a, Gm9837, Wfdc3, Limk1, Itga10, Cbll1, Trbj1-2, Irgq, Klf3, Rmnd1, Iglon5, Scube3, Cfi, Akr1c21, Btf3, Tmed6, Cebpzos, Cebpe, Or51a42, Psg20, Mrps30, Lamc1,
Nlrc4, Oma1, Tank, Or7c70, Slc8a2, Trbv31, Ambra1, Adamts9, Dclk1, Agfg2, Neurl4, Pde4d, Ppp1r1c, Tmem234, Mis18bp1, Snw1, Or10ad1, Camkk2, Gpr19, Asap2, Ctsr, Pinx1, Wfdc10, Adh7, Zfp82,
Vipas39, Cpne7, Cep104, D5Ertd579e, Gm26566, Fkbp1a, Trgv3, Bud23, Rpl8, Npas2, Grk2, Cck, Pde1a, Prss41, Scrg1, Reep4, Dzank1, Pmpcb, Ifi208, Prl2a1, Myct1, Cyp3a44, Gpatch2, Klhl41, Nherf4,
Zgrf1, Tas2r105, Mylk2, Mreg, Nfatc4, Cops8, Zcchc2, Itpk1, 4930583I09Rik, Gm28557, Cnmd, Ifnab, Def8, Zfp384, Serpinh1, Cd84, Kirrel2, Ntm, Smtnl1, Eci2, Dyrk4, Apc2, Homer3, Cited4, Barhl2,
Rcc1l, Gpihbp1, Psme1, Zbtb6, Rpl3l, Marchf8, Satb2, Hnrnpdl, Slc38a12, Or2r2, Gadl1, Cars2, Colec11, Il1b, Ccdc112, Slc24a5, Apmap, Simc1, Exoc4, Lrrc30, Me2, Ccdc38, Map4k2, Gstm4, Cbs,
Tdrkh, Vps29, Akap5, Vopp1, Ttll13, Klhl31, Psors1c2, Ccdc9, Rest, Mia2, H1f7, Aox3, Nvl, Pcdhgc4, Gpsm3, Acot11, Tmem123, Mapkapk5, Id2, Gjb5, Abcb10, Abcd4, Usp49, Pdp2, Renbp,
Nr1d1, Enc1, Capn3, Zbtb16, Jkampl, Trbv15, Aplnr, Sstr2, Rgs14, Cbln3, Zmym2, Grk1, Gng12, Cnih4, Csf2, Klf2, Rrp9, Ncoa7, Ly9, Popdc3, Or5al1, Polr3gl, Or51i1, Adgrl3, Fignl2,
Gm17455, Bcl3, Nsun7, Tob1, Brsk2, Abcf3, Gpnmb, Cox6b2, Il25, Sack1f, Tyro3, Nup214, Apoe, Prok1, Igkv8-28, Dusp3, Gpr75, Yeats4, B930094E09Rik, Rtp2, Cactin, Acan, Zmat3, Tnfaip8l1, Dhcr24,
Ptprd, Nipa2, Slc7a15, Alpi, Eme2, Smc5, Klrg1, Pex14, Phka2, Nopchap1, Spon2, Odf2l, Pdcl2, Ogn, Gm8267, Qki, Pex11b, Srgap2, Tgoln1, Akap10, Susd2, Sptlc2, Syce2, Bglap, Crls1,
Rita1, 6820408C15Rik, Tmsb4x, Grtp1, Zfp683, Abcc1, Rin3, Tmem38a, Cmklr1, Sec23b, Nphs1, Zfp579, Large1, Pcdhga7, Rps3a1, Foxq1, Or5af1, Bach2, Mief2, Slc47a2, Dhodh, Fbxl8, Acsm5, Lig4, Klhl35,
Zfp617, Pvalb, Tmem163, Ubfd1, Adat3, Mgst2, Mospd1, Gorasp1, Tas2r135, Fitm1, Braf, Pcdhb17, Vmn2r120, Clec3a, Igkv4-50, Nhlh1, Tex19.1, Alpk2, Mdga1, Zfp957, Mt2, Hipk2, Or51l1, Olfm3, Sstr1,
Krtap10-31, Parp14, Hapln3, Timm17b, Gm7945, Zfp960, Cep126, Zfp647, Tppp, Arrb2, Prr23a1, Arl2, Rps5, Tomt, Gm12253, Hmox2, Tmem59, Cyp7a1, Sipa1l3, Ankrd23, Nfatc2, Grm6, Sds, Ppl, Zswim5,
Nsdhl, Selenok, Cse1l, Epb41l1, Cst12, Cdon, Aard, Cbfa2t2, H2bc12, 4930516K23Rik, Smim43, U2af1, Clic6, Cyp2b10, Apba3, Gm10944, Ubxn4, Cldn34c1, Crhr2, Wfdc9, Mtmr4, Mcm9, Mtor, Sh2d1b1, Lrch3,
Sgk2, Sh3pxd2a, Camk1, Purg, Zbtb38, Plekhh1, B4galnt2, Dnase1l2, Tlcd2, Urb2, Or11g27, Hoxc10, Pnpla3, Cyp2j11, Lgr5, Slc36a3, Uqcc5, Fbxw7, Ddx42, Cma2, Alg2, Mex3c, Ntrk1, Hspa1b, Mup7,
Mef2b, Dhx33, Ccdc184, Arhgap27, Taf9, Cyp4f18, Gm29133, Rbp3, Tarbp2, Cpne9, Plekhg3, Hoxb7, Nme2, Xrcc3, Zfp382, Larp4, Slc1a4, Spa17
